prominosome
Homo sapiens, Gene Ontology annotations

An extracellular membrane-bounded vesicle that contains prominin proteins (in mouse Prom1/CD33 or Prom2) and are found in body fluids including ventricular fluid, saliva, urine and seminal fluid. In the ventricular fluid of the developing mouse brain two major classes of these particles have been observed (P2 particles of 500-1000 nm and P4 particles of 50-80 nm) which likely originate from microvilli, primary cilia and/or the midbody of neuroepithelial cells. The physiological role is not known.

Identifier: GO:0071914
Synonyms: prominin-containing extracellular membrane vesicle
Parent terms: is a extracellular vesicle
Aspect: cellular component
Evidence codes: IBA biological aspect of ancestor; IEA electronic annotation; ISS sequence or structural similarity

Genes annotated directly (2):
- PROM1 (prominin 1): is active in, IBA
- PROM2 (prominin 2): is active in, IBA | located in, IEA; ISS PMID:12514187
